Organism: Mus musculus
Source: Enrichr library Allen Brain Atlas 10x scRNA 2021
Set type: marker genes of a cell type
Resource: https://portal.brain-map.org/

Up-regulated or higher (36):
Amy1, Ankrd34b, Camsap1, Ccar1, Cemip, Cthrc1, Drosha, Eepd1, Etfa, Fam110b, Gm14410, Gm26691, Gm35188, Gpr176, Gpr83, Grk3, Ica1, Igfbp4, Il1rapl2, Iqsec3, Lage3, Lancl1, Lratd1, Mettl25b, Nelfb,
Pygo1, Rev3l, Rims4, Stard9, Supt3, Tbc1d30, Thap2, Timm9, Txndc11, Zfp60, Zfp608

Down-regulated or lower (132):
A830018L16Rik, Actr3, Adcy2, Ahi1, Anapc16, Aplp1, Arpp19, Asxl2, Atf2, Atp2c1, Atp6v0b, B230209E15Rik, B230219D22Rik, Bbln, BC005561, Bloc1s2, Braf, Brk1, Btbd9, Cacna1c, Cacna2d1, Cbarp, Ccdc85b, Ccny, Cdh2,
Cdk14, Cdkl5, Celf5, Chd3, Chrm3, Cnih2, Cul5, Dis3l2, Dlg4, Dscam, Dync1i1, Dynll1, Fam171b, Fam32a, Fkbp8, Gabarap, Gabbr2, Gap43, Gm10036, Gm10076, Gm9493, Gng2, Gpm6b, Gpr158, Grid1,
Grid2, Grik2, Hecw1, Hecw2, Hmgb1, Ids, Itm2c, Jph4, Jtb, Jund, Kcnb2, Kdm5c, Klf13, Klf9, Larp4b, Lingo2, Lrp1b, Marcks, Mlf2, Mmd, Mob4, Mpped1, Mrpl41, Mrps12, Mrps21,
Ncam2, Drg1, Nol4, Npdc1, Pbx1, Pdzd4, Pgm2l1, Pianp, Pigyl, Plppr4, Prickle1, Psmd14, R3hdm1, Rab11fip2, Ralyl, Ramac, Rpl11, Rpl34, Rpl37a, Rpl39, Rplp0, Rps18, Rps26, Rps7, Ryr2,
Sem1, Sez6l, Sh3bgrl3, Smim48, Sort1, Srrm3, Stmn1, Stmn2, Stmn4, Sumf1, Syt16, Tagln3, Tanc2, Tmem132b, Tmem151a, Tmsb10, Tnrc6c, Tomm70a, Top1, Tppp, Trim37, Trim9, Tspyl1, Tuba4a, Tubb4a,
Uchl1, Ulk2, Unc13a, Unc79, Usp37, Wasf1, Wbp2

Set: Mouse 118 Pvalb
